Set: periimplantation
Species: Homo sapiens
Database: Harmonizome dataset GeneRIF Biological Term Annotations
Set type: biological term
Association: gene-biological term associations from literature-supported statements describing functions of genes
Measurement: association by literature curation

Genes (11):
- AKR1C1 (aldo-keto reductase family 1 member C1)
- CUBN (cubilin)
- CXCL1 (C-X-C motif chemokine ligand 1)
- FOXP3 (forkhead box P3)
- IGFBP1 (insulin like growth factor binding protein 1)
- IL2 (interleukin 2)
- ITGB3 (integrin subunit beta 3)
- LIF (LIF interleukin 6 family cytokine)
- PAEP (progestagen associated endometrial protein)
- PROK1 (prokineticin 1)
- PTGER2 (prostaglandin E receptor 2)
